Organism: Homo sapiens
Source: miEAA, miRTarBase mature

microRNAs (93):
hsa-miR-101-3p hsa-miR-103a-3p hsa-miR-105-5p hsa-miR-107 hsa-miR-1224-3p hsa-miR-1225-5p hsa-miR-1229-5p hsa-miR-1247-3p hsa-miR-1251-5p hsa-miR-126-3p hsa-miR-126-5p hsa-miR-1260a hsa-miR-1260b hsa-miR-1277-5p hsa-miR-1295b-5p hsa-miR-1306-5p hsa-miR-155-5p hsa-miR-15a-5p hsa-miR-15b-5p hsa-miR-16-5p hsa-miR-1827 hsa-miR-190a-3p hsa-miR-1910-3p hsa-miR-1912-3p hsa-miR-192-5p
hsa-miR-195-5p hsa-miR-202-5p hsa-miR-20a-5p hsa-miR-2114-5p hsa-miR-215-5p hsa-miR-216a-5p hsa-miR-2467-3p hsa-miR-3130-5p hsa-miR-3189-3p hsa-miR-337-3p hsa-miR-340-3p hsa-miR-3612 hsa-miR-3652 hsa-miR-370-5p hsa-miR-377-5p hsa-miR-424-5p hsa-miR-4255 hsa-miR-4257 hsa-miR-4326 hsa-miR-4430 hsa-miR-4433a-5p hsa-miR-4482-5p hsa-miR-4505 hsa-miR-4506 hsa-miR-4524a-5p
hsa-miR-4524b-5p hsa-miR-455-3p hsa-miR-4684-5p hsa-miR-4709-5p hsa-miR-4711-3p hsa-miR-4762-5p hsa-miR-4780 hsa-miR-4795-3p hsa-miR-487b-3p hsa-miR-497-5p hsa-miR-5011-5p hsa-miR-503-3p hsa-miR-503-5p hsa-miR-511-5p hsa-miR-517-5p hsa-miR-5187-5p hsa-miR-548az-5p hsa-miR-548n hsa-miR-548t-5p hsa-miR-5588-3p hsa-miR-5589-5p hsa-miR-5787 hsa-miR-582-5p hsa-miR-6083 hsa-miR-6086
hsa-miR-623 hsa-miR-646 hsa-miR-6499-3p hsa-miR-650 hsa-miR-6511a-5p hsa-miR-6516-5p hsa-miR-6728-5p hsa-miR-6736-3p hsa-miR-6780b-3p hsa-miR-6787-3p hsa-miR-6807-5p hsa-miR-6827-3p hsa-miR-6830-3p hsa-miR-6838-5p hsa-miR-6842-3p hsa-miR-7853-5p hsa-miR-889-5p hsa-miR-942-5p

microRNA set: L2HGDH
